# phosphatidylethanolamine transfer activity

Organism: Rattus norvegicus
Source: Gene Ontology annotations
Aspect: molecular function
Evidence codes: IBA biological aspect of ancestor; IDA direct assay; IEA electronic annotation; ISO sequence orthology

Removes phosphatidylethanolamine from a membrane or a monolayer lipid particle, transports it through the aqueous phase while protected in a hydrophobic pocket, and brings it to an acceptor membrane or lipid particle.

Genes annotated directly (3):
- Mttp (microsomal triglyceride transfer protein): enables, IDA PMID:15897609; IEA; ISO
- Pltp (phospholipid transfer protein): enables, IBA; IEA; ISO
- Scp2 (sterol carrier protein 2): enables, IDA PMID:8606365

Identifier: GO:1904121
Synonyms: phosphatidylethanolamine carrier activity
Parent terms: is a phospholipid transfer activity
